Organism: Homo sapiens
Source: Harmonizome dataset Allen Brain Atlas Adult Human Brain Tissue Gene Expression Profiles
Set type: tissue
Association: gene-tissue associations by differential expression of gene across tissues
Measurement: gene expression by microarray

High expression (1638):
IKZF1 BMP5 KRT18P65 IGFBP1 DHRS7 TMEM191C LINC02381 B3GAT3 AOX1 NDST4 TLL2 CUBN MSX2P1 KRT18 NXPH2 ACTG2 EPCIP DDIT4L UBASH3B DENND1C ACTA2 VAV1 CRTAC1 BAALC-AS2 METTL21A
SDR16C5 SEMA3A LOXL2 ARL2BP EFR3A HOXA3 ECM1 KRR1 SMAD5-AS1 CCNB1 LGI1 TMEM74B TINAG FAM43A RHOF IRX1 LY96 TNIP3 AKR1B1 KRT18P55 DPY19L1 RNF175 RHOV MIS18BP1 KCNS3
SIGLEC10 CD8B LOC100240734 IMPG2 GBP2 IGF1 SLC49A3 HOXA4 PTPN20 OGN WDR11 PDHX STEAP3 ECT2 TMEM120A GPC5 SERPINA1 PLS1 LOC643201 SBSPON PLBD1 ANGPTL6 OTULINL TMEM117 SYT10
MYC NRSN1 VAPA MPI GRIK1 HOXB2 RTL8C FILIP1L MCF2L-AS1 CDH7 CHST8 ARL6IP5 IGHG2 EGFLAM FANCL TRADD SLC43A2 IGSF6 RERG RFLNA KLHL35 ABTB3 PRSS23 C11orf96 BDKRB2
SLC24A4 AQP11 AQP3 MS4A7 HLA-DQA2 GRM8 PSORS1C1 THBS1 ESRRG GLS TTC9C GFER TMEM191A TRAPPC3L LDHD MOCOS IRX2 HOXB4 MIR100HG GULP1 CD83 CYTOR ARHGAP24 LINC00652 CTHRC1
SLC2A6 MYBL1 PLPP4 CKAP2 TLR7 SLC36A4 MYG1 FBXO28 HLA-DRA NSF STAU2 FASTKD2 SEC14L4 REEP4 SLC9B2 GLYATL1 EMILIN1 ASMTL FAM3B LRP5L EPDR1 FHL3 PLEKHJ1 KLK10 SPAG1
GFUS IGFBP6 GGH MFNG HCRTR2 FAM225B CYP3A7 MTX3 CPNE9 FLOT2 OGFRL1 AIDA WDR45 FLJ12825 DMKN PTPRU MLLT11 ASPG RNF14 ARTN REEP5 LOC440461 INPP5F ELOVL4 THSD7B
FHOD3 VEPH1 TNFRSF12A HYAL3 AP3M2 AUNIP TXN CNN1 HLA-DRB4 CNIH1 PRDX2 AOAH DLEU1 MRPS15 RAB6A SIX4 MTMR4 RAB6D ARMH4 PCSK5 HLA-DMB EHF UST BCAP31 SPNS3
RGS18 GADD45A MTHFD2 CDKN3 NTPCR PDCD6IP KLF7 FCGR1BP LIN52 TSPAN2 S100A4 RIGI CHRM2 LOC100240735 SCIN OSGIN2 TBC1D8 CD163L1 ROBO2 MAGED2 PITPNA OAZ3 IL10RA RNF19A SH3BGRL2
ADPGK INAFM1 MVK LOX OR2L13 MAPK8 MAB21L2 CCDC110 RASGEF1B NAA80 SLC4A3 UBE2D3 MYH11 ATP13A2 PIGW PRPSAP1 PHLPP2 DSTN THEMIS2 GCOM1 COL3A1 EME1 OASL GPR183 BARHL1
TTC9 ARL9 LYPD5 MESP2 ANXA3 R3HCC1 SIPA1L2 RNASE6 CCDC163 ZMPSTE24 FIBP PABPC1L2A CD69 CAPN5 GPRASP3 KBTBD2 IFI27L1 TLR1 SEC31A HLA-DOA SLC2A9 TRAF3IP3 CCNQ AKTIP GCHFR
RINL CAPN1 CCNDBP1 EFHD2 IER3 LYSMD2 TCP1 GBP5 PARPBP CYP26B1 HOXA2 SPHK1 DEF6 AP1S2 MDGA2 CAPN12 GNL3 ALOX5AP C1QA NIBAN1 OS9 HMMR CXCL8 FYB1 CITED2
BLVRA COX6C ADAM33 IGFLR1 GNLY FHAD1 SEC23A GPAT3 ID3 IRX2-DT NABP1 FAIM2 TLR2 TRIM58 ADAMTSL2 LOC100130746 SLFN11 RXRG NAPG TREM2 LST1 MAGEB2 ISG15 ABRAXAS1 INPP5K
CCR1 CDS1 GPR143 CADPS TIPE2 FEN1 KCNQ5 AOC3 CD48 ST3GAL6 PLN PAQR5 CD84 ARL4C SERPINB9P1 ADSS2 OSM PACSIN2 SLIT3 RETREG1 TPM2 TSKU LY86 FCGBP RGS1
C1RL MGP HS3ST4 RSPO4 SPINK2 BICDL2 FBXO2 LOC389705 CLTB PGP ACTRT1 DOK3 MS4A6A NHLRC1 ATP1B1 MKRN1 CD247 DNAI7 NUP50 CLEC2L AKAP6 SYT15 CD33 IFI30 LOC344967
TRAPPC13 TNFAIP3 HDHD2 PIK3CB BMP3 RUVBL1 PGD CTXN2 FUOM CCDC184 BEAN1 NKX2-8 GZMA C8orf34 DPP6 BMPER PCP4L1 TUBB7P CYBB STMN3 ZMAT4 CCL5 RSPH14 CRYBA2 MPEG1
COL14A1 MAP6 CHI3L2 ROPN1L RIOK1 UBD DPEP2 AIF1 HPGDS SLC30A10 HCLS1 DLG5 PTGER4 SAMHD1 RASGRP1 SCAND1 CYP11A1 SERGEF GYG2 IL1RAPL2 FCGR3A PEX11B NRG1 KCNE4 COA3
MS4A4A TYW1 FZD6 HLA-DMA CFI HCST GOT2 CARD10 PAX8-AS1 CASC15 OR13C2 PDLIM7 APRT SPTAN1 RTL8A TAGAP CFAP36 BLVRB EPS8 LILRB2 NTHL1 TBPL1 CH25H SYN3 FEV
BEND6 STK39 TUBB3 CCDC91 RNF182 CTXN3 BTN3A3 UXT CD37 AZIN1 ICAM2 SDK2 MYL5 MYL12A TAGLN ST8SIA4 YDJC CCR5 ACTRT3 EIF3I TIMCC OLR1 LAIR1 UBE2N CLSTN2
TBC1D30 KCNA5 TRMT10A ANKRD7 CDT1 CYTL1 CHMP2A NEK1 FGD3 ATP6V1A EYA2 OGDHL SGO2 CTSS ESYT1 PRSS45P QRFPR ATP6V0D1 RBM3 RAB31 FBXO43 POLE3 MAN1B1-DT SULF2 CBR4
CSE1L DYNC1I1 ATP1B3 LUM SAMD5 GNL2 ATP6V0B SLC24A2 CCRL2 CSGALNACT2 MRPS9 HOXA5 BMP2 TRIAP1 FBXO16 MAP2K4 PPIP5K2 CDK7 SERF1A MRPS21 ADCYAP1 CALHM1 OR5T3 SLC12A1 MYRFL
SDSL TNFRSF10C EID2 MRPL23 DNAJC4 LRRN4CL WDR7 CASP5 OXR1 GLB1L2 SKAP2 MFSD6 ACTR10 TYROBP CD93 UTRN SANBR KLHL6 SLC17A6 SRPRB GPCPD1 HPF1 AQP4-AS1 ATP11C KCNIP4
SLPI SDCBP MRPS35 SYNJ1 PTAFR BANK1 DACH1 MRPL48 TNFAIP2 TAFA1 GPX8 ACAT1 TMEM245 NDUFB10 CLEC7A NDUFAF4 TXNRD3 STARD10 BAG4 MFF LOC100130938 CNTNAP5 SH2D2A LOC729680 PIAS2
SFRP1 HMOX2 SLC39A8 ARRDC4 CRACD XXYLT1 PLEC GPRC5D CCL2 MS4A6E NFIL3 CNGA3 TAF4B APIP NKRF CLDN23 LSG1 SLC11A1 TMEM45B NOXO1 UQCRC1 PCBD1 HAMP NAPSB FCGR2B
SLC25A5-AS1 ZDHHC6 PLEK FDX1 USH1C PLA2G3 SOD2 SLC25A3 SLC8A3 IL18 NDUFV1 DNAAF19 RAB20 HLA-DRB1 RABAC1 CREBL2 HLA-DQA1 LTC4S SERINC1 TUSC1 RWDD2B B3GALT4 ASB5 TPH2 UBLCP1
LINC02693 MGST3 CFAP161 ATP5F1D HOXB3 EBPL MSR1 HEATR5B TMEM230 PRSS2 PHKG2 COX6B1 PTPRC FAM74A1 TFRC SLC25A46 MRPL15 TMEM207 LTBP4 PLA2G7 LRTM3 COL21A1 JOSD2 ARHGEF16 MNDA
ODAD3 SDHAF3 OR1L4 ABCG5 HLA-DPA1 MGST2 PRDX5 ACAT2 CFAP184 MRPL52 NIPSNAP3A RABIF IDH3G MYL9 ATP5MC3 APLNR DRC10 RNASET2 S100A11 FCGR2A LIAT1 CD74 CLTC URB1-DT C1QB
LIG1 INA HEATR5A NRBF2 MRPS22 HOXB6 FAM174A AK1 IFTAP TACO1 CKS2 SEMA3D TPTE2P3 MRPL17 GYG1 CCDC137 SASH3 PLK4 LRP11 TGFBR1 MDFIC DUSP1 FAM225A ELMO1 TDH
CPLX3 TOB2P1 ACOT7 PRKG2 ISCA2 LGALS1 SMIM3 LPIN2 SYNGR3 GARS1 LOC284912 CD320 HSBP1L1 DCXR TMEM33 GSDMD SFRP4 LAPTM5 ULK4P3 PLAAT1 LCA5 PARD6G ARHGAP15 HS3ST5 C17orf75
MIR22HG IL4I1 CSTB MILR1 PPP1R13L HSDL1 RPA3 KCNH2 HYOU1 CFB RGS10 B3GAT2 CPSF3 DNAJC16 GHITM AMPH UQCRQ CDKN2D GOT1 DHRS7B HOXA7 SCP2 LOC126170 JUNB FECH
MPP1 RFX5 SNTG2 LOC388955 MAP3K7 PABPC1L2B ARSL C6orf141 CALML5 HCFC1R1 CCDC92 PLEKHG1 ZDHHC3 GPX1 WHRN MRPL57 CNIH4 SYK GPR63 NRN1L NR1H2 SLC16A6 SLC43A3 TAGLN2 TXLNB
FAM86C1P CEBPD CD68 RASAL3 KRTAP5-8 WDR74 SLC4A8 CDH23 PALM3 EIF3IP1 IGHG4 SLC6A16 GPR34 FBP1 ADAM28 BAG2 AHNAK ITGBL1 PRR16 STBD1 TK2 SKA3 LOC646050 PDE5A CIAPIN1
PTX3 LRBA MIA3 KIF2C RP9P RAB11A PPP1R2 RGS6 FLJ45248 ACTC1 SCIMP SMC2 DNASE1L1 UGP2 FAM86B3P NINJ1 DYNLRB2 SPHK2 AKR1C1 ZNF165 TUBB4A EEF2KMT CYTIP TRPT1 MIR4435-2HG
MRPL21 POLR2E UBE2D4 KCNC4 NANS ETHE1 SAMSN1 UBQLN1 TIMCCP1 ZNF503 CXCR4 NOL3 ITGAM RTN4 NDUFV2 IMMT RAD51 KCNN4 CISD3 NAPB RTCA F5 CPED1 VKORC1 GATA2
EPHA3 KCNK3 VDAC2 UCK2 RIMKLA CHORDC1 PEMT EFHC1 CLEC17A ITSN1 BLNK GPNMB KLHL7 CD99 PAPOLG DYNLT5 F8 FSD1 AMDHD1 SLC25A32 ENTPD1 ENTPD3 ITIH3 RND2 CISD1
TCHH BEND5 MICOS13 CD44 MAEA CYSTM1 HAVCR2 LOC729164 FAM110A HLA-B GLRX2 NR4A1 TOMM20 CD53 CHST4 PEPD KISS1R TUBA1C MYL12B ALDOB ZNF423 TMEM141 SIK1 NDUFB7 ATG2B
SHC4 PPP2CA FER1L4 TMEM243 LINC00515 OPRK1 ACER3 CACNA1I MRPL2 MRPS10 CGB5 RELL2 SNAP91 LYL1 SIAE CP DDB1 AKAP19 VAC14 CAB39 SEMG2 RHEB HOXD3 RAB14 FNDC10
OSBPL5 TMEM61 SGPP2 CYFIP1 ARL6IP1 MMP15 NME7 PKP3 HSD17B8 CFAP221 APBB3 SAMD9 CHCHD3 ORC3 CFAP92 LMLN MADCAM1 TUBA1B GTF2H3 TPPP2 NCOA2 VAMP8 LPAR6 BLTP3B ATP1A3
SOWAHD SPA17 APBB1IP CTSZ KCTD9P6 STON1 DPYD COX15 DKK1 CDHR1 DGCR6 CARD11 GHDC KGD4 ZNF367 CD109 FKBP2 SLC16A4 LOC342541 CXCR5 SIGIRR KPRP YWHAG PLD4 GAL
WDR41 GPN2 ANXA5 NDUFB1 FOS FRZB RUSC1 PGBD4 C8orf33 KCNK15 NPEPPS ANKRD29 TRH LRRC36 MCF2 INSIG2 MRPL1 UBE3C UBFD1 THAP8 TRIM37 ACVR1 GCAT VASH2 GADD45B
CBLN2 MTLN PTRHD1 HLA-DRB3 HCG4B ITIH2 DEF8 SRGN ST6GALNAC3 NGRN ITGAX DNAJC19 C8G PODXL2 KANK4 LSAMP EGF BCAT1 FLNA DTX4 HSD17B11 SVIL CALB2 TNFRSF1A NFU1
SLC22A13 RAB32 ECM2 OAT CX3CR1 MAP7D2 NDRG4 PRR29 MRPS12 CLIC1 C14orf119 ADCY8 RFK CTH ELAVL4 NIPSNAP3B CASP1 GTPBP10 PHACTR2 MRPL45P2 TOMM40 HIPK3 BCKDK SMIM12 STPG2
TSPAN19 KCNMB1 HLA-J DCUN1D4 ACTR1A CDHR3 SCN1A METTL15 TLR6 CXCL2 NME2P1 C2orf76 TPRG1L TXNL1 SLC12A6 SRPRA NPR2 ATPAF2 PKM TKT NCOA7 UQCC1 CALR MYO1F STIM2
TOMM70 BNIP3 SKAP1 RAP1GDS1 PSMD5 MRPS26 ELMO3 SLC15A3 TAB3 IL1B VPS35 CKAP4 ZFP36L1 TEN1 PSMC3IP STARD8 PI4K2A TMEM267 TIMM22 C1S LGALS9C MASTL LRRN1 KCTD9 MPO
HSPB1 GRSF1 TRPM4 GFAP RHPN1-AS1 EVI2B GEMIN8P4 CHRM4 PROM1 COPZ2 TIGD7 FABP6 FAM135B CPS1-IT1 DCTN1-AS1 PLS3 FAM8A1 TENM4 SMIM13 CPEB3 COPS2 HMGB2 C9orf43 C3 SLC7A7
MAP1LC3BP1 HSPA4L SIGLEC17P ITGAL CELF2 UQCRH ERCC1 ELP3 ALG9 CHAC1 OMD PROCR PITHD1 FOXP4 GLRX3 SLC23A2 PLEKHG4B CHURC1 PWWP3B GEMIN6 CCT6A PAFAH1B2 GMPS OR5A1 LAMP5
GPD1L EIF5A2 ZC3H12D PLBD2 SERF1B DIPK1B SPACA1 INGX BMERB1 CEACAM4 ZFP28 WDFY1 TSPO PGK1 TUBB4B COL6A2 NKAPL SRD5A1 RASSF5 PLXDC2 RWDD1 CHCHD2 AKR1C4 TSPAN12 ACY3
TRIM34 CCNB2 RCSD1 GRPEL1 SPATA4 LMNTD2 SLC7A1 ZFAND2A FLOT1 CRAT CAMTA1 PPIAL4A MXRA7 LSM4 FUNDC1 MEAF6 TUBB C2CD4B SFRP2 PAM IL6R HLA-DRB5 PPP1R3D SERTAD1 SEMA3C
NAT1 NUDT22 COL1A2 RTBDN S100A10 ZNF683 LINC01548 EIF2AK4 FCGR1A KIF20A TPGS2 PARN LGALS8 DUX4L3 ANKRD55 NICOL1 RUNX1 LRRC27 MARCO RET C5AR1 IFT56 MRPS28 CCDC85B RGPD8
SMIM11 AFG3L2 ARVP6125 DNAAF8 GZMH EEA1 BLOC1S3 PSTPIP1 ZFAND6 NAGK DUSP23 TFEC EPN3 LINC00294 LRPPRC IDH3A SCO2 HECTD3 NPFFR1 LILRB4 MOB1A NDUFS7 SUSD3 CCDC69 TOM1
ASB9 LINC00339 REXO2 CHD6 COL1A1 NDUFB8 CDK2AP2 GBP3 CYP4F12 ELF4 STXBP1 ALDOC STAB1 NEURL3 ACSM2A WWTR1 DNAJC6 HTRA2 SLC25A40 FANCI APOL2 C2 SMOC2 SOD1 SDAD1
KIFAP3 SOX7 FAM209B LINC00205 NOS1 PRCP ATP5PO CDK2AP1 PDP2 FAM174C TTPAL PRPF40B SCAMP3 CHP1 PLEKHM3 CASC2 COX5B NME2 APOC2 ATP5F1C RTN3 NDUFAF3 TDRD5 BLOC1S2 LDHB
CRYGD GATD3 DRAM1 LOC124685 HGD PGM3 ZNF284 SLCO4A1 GJA8 ARHGEF5 AP3S1 UBAP1 WNT11 VAMP4 WBP2 PCMT1 ZYX LOC339803 WDR70 C6orf136 EFR3B THUMPD3 SLC27A4 TTC36 SLC2A5
EMC3 PTGER4P2-CDK2AP2P2 NAA11 MBOAT7 AURKAIP1 PIN1P1 GJA4 EPHA7 CDCA5 ECSCR BPGM C4orf33 SLC2A3 HLA-H ZNF558 HLA-E HSPB8 REEP2 SMAP1 FOCAD AAGAB ARMCX1 NOMO1 PRR13 TNNI3
CHCHD2P6 RNASEL UBQLNL TMEM107 SNX10 SLC41A3 RNF26 HERPUD1 DGKG GLO1 COQ10B ME3 GBP6 MORN5 H2AC19 SLC22A11 SLC40A1 CPLX1 POU2AF1 MAD2L1BP COX7B DSC2 PLEKHA4 JKAMP OR2T27
PGGHG C7orf25 IGFBP3 SSTR1 TNFSF13B MRGPRE CSF2RA AGPAT5 RARRES1 OGG1 PAICS LARP4 LOC131055 CD177 CREB3L3 MRPL36 HENMT1 SMYD5 LPAR4 LGALS9 ARL8B STX1B MAP3K8 CD58 USP6NL
SLFN5 SLC9A2 DEMA1 TBC1D19 HLA-F ICAM1 UBE2Q2 FXYD5 LDLRAD2 NQO2 TMEM147 SACS RCCD1 TGIF1 ENOX1 NSFL1C SOCS3 SLC16A6P1 RIBC1 COPE IRF5 RPH3AL C1QC MYL3 LOC100287852
PRXL2B TBCC SLC43A1 VSTM2B OR2W3 SAMM50 CCDC74A KLHL12 COX7A2L UQCRHL SPRING1 NKIRAS1 TFDP2 SPRR2G RPA2 HACD4 MYOF CSF1R MAP1LC3B BARX2 CRISPLD1 SNAPIN PHLDA1 CSK MTTP
FMOD LYLDT1 LOC441666 COX5A NKG7 TM9SF1 BUD23 PRKACA PEX19 FUCA2 ARHGDIB CD86 POU2F3 SNORC NME5 DOCK8 ANO1 VPS28 PTGES DPYSL3 EIF4G2 THBD MRPL37 WDFY4 CLDN5
PHEX MKX DCAF4 HIC1 LOC730101 BRAP NDUFA11 RAVER1 CLN6 DDIT3 DYNLT3 VMO1 PHF23 NTAN1 PCDH12 HK2 PREPL SPAG4 KLHL13 CYTH4 RBM34 COPA FAM86B1 RFPL1 USO1
RP2 FASTKD5 PTDSS1 ASAP2 EFCAB5 CCL3 RGS8 CD248 PSMB4 GPR108 MRPL20 SLC30A9 CRBN TMEM97 RBKS HMGCLL1 TAF12 ANKRD34C F13A1 RLIM EFCAB3 HLA-C ARPIN CMTM3 MRPS23
TMEM169 FOXC1 CIB2 SLC10A3 KCMF1 SLC6A4 C1orf174 VPS50 XK CCDC74B SPINK8 EIF2AK1 PSMD1 TSFM BDNF GPR176 ATP5MF LNPK PLCD1 SP6 MEIOB CSNK1G3 RAB6C LKAAEAR1 LILRB5
ST6GALNAC2 FLII PPDPF KLF4 ALKBH6 TMEM176A HTATIP2 ESAM TULP2 ZBTB33 SLC38A1 GCLM WWP1 TRNP1 SERPING1 COPG1 WNT3 OSTC PYROXD1 IFIT1 TBC1D4 SLC25A6 MSANTD3 ANXA1 KYNU
ARHGAP11A NCF1 LIFR IDH3B LOC729313 COL4A4 MCAM TIMM8B TXNIP LINC02877 LOC727803 HIF1A NDUFB3 SLC9A7 RILP UQCR11 C22orf31 ASPN BOLA2 GPR31 CLTRN SLC38A5 ALDOA UNC5B-AS1 SLC7A8
KCNA4 EPB41L3 MFAP4 PALD1 PROS1 AP2A1 FERMT3 PRAM1 PIK3CD OSTF1 MTAP KLHDC8A COX14 SERTAD4-AS1 HES1 ISX RANBP6 SRD5A3 HEXB IGLON5 CHGB TTBK2 HES4 GBE1 SOCS2
TMSB15A PEX3 IFIT3 GLRX5 NDRG3 MALSU1 FCER1G ZFP36 CLGN COASY PSMA7 B3GNT5 SSC4D

Set: arcuate nucleus of medulla, right
